Organism: Gallus gallus
Source: Gene Ontology annotations
Aspect: molecular function
Evidence codes: IBA biological aspect of ancestor; IDA direct assay; IEA electronic annotation; ISS sequence or structural similarity

Genes annotated directly (2):
- GOT1 (glutamic-oxaloacetic transaminase 1): enables, IEA; ISS; IBA
- GOT2 (glutamic-oxaloacetic transaminase 2): enables, IDA PMID:8665890; IEA; IBA

GO term: L-aspartate:2-oxoglutarate transaminase activity
Catalysis of the reaction: L-aspartate + 2-oxoglutarate = oxaloacetate + L-glutamate.
Identifier: GO:0004069
Synonyms: L-aspartate:2-oxoglutarate aminotransferase activity
Parent terms: is a amino acid transaminase activity
